Organism: Homo sapiens
Source: DISEASES (Jensen lab), knowledge channel; confidence from 1 to 5

Genes annotated directly: confidence 5, MedlinePlus (19):
- STK11 (serine/threonine kinase 11)
- AKT1 (AKT serine/threonine kinase 1)
- RAD51C (RAD51 paralog C)
- CHEK2 (checkpoint kinase 2)
- MRE11 (MRE11 double strand break repair nuclease)
- BRCA2 (BRCA2 DNA repair associated)
- CTNNB1 (catenin beta 1)
- BARD1 (BRCA1 associated RING domain 1)
- BRCA1 (BRCA1 DNA repair associated)
- PIK3CA (phosphatidylinositol-4,5-bisphosphate 3-kinase catalytic subunit alpha)
- BRIP1 (BRCA1 interacting DNA helicase 1)
- PRKN (parkin RBR E3 ubiquitin protein ligase)
- OPCML (opioid binding protein/cell adhesion molecule like)
- CDH1 (cadherin 1)
- NBN (nibrin)
- RAD50 (RAD50 double strand break repair protein)
- TP53 (tumor protein p53)
- RAD51D (RAD51 paralog D)
- PALB2 (partner and localizer of BRCA2)

Term: ICD10:C56
